# npp-8

Organism: Caenorhabditis elegans
Source: WormEnrichr library PPI Hubs BioGRID 2018
Set type: interaction partners of the named gene

Genes (11):
- spk-1 (Serine/threonine-protein kinase spk-1)
- Y57A10A.24 (EB domain-containing protein)
- vbh-1 (RNA helicase)
- gfat-1 (glutamine--fructose-6-phosphate transaminase (isomerizing))
- sma-3 (Dwarfin sma-3)
- eftu-2 (Tr-type G domain-containing protein)
- gsy-1 (Glycogen)
- npp-19 (Nucleoporin NUP35)
- lin-41 (Protein lin-41)
- atn-1 (Alpha-actinin, sarcomeric)
- dnj-10 (DnaJ homolog dnj-10)
